HP_PULMONARY_ARTERY_ANEURYSM
Homo sapiens, MSigDB 2026.2.Hs, Human Phenotype Ontology

Pulmonary artery aneurysm. An aneurysm (severe localized balloon-like outward bulging) in the pulmonary artery. [https://orcid.org/0000-0002-0736-9199]

Exact source: HP:0004937

Members (7):
- BGN (biglycan)
- COL5A1 (collagen type V alpha 1 chain)
- EFEMP2 (EGF-like fibulin extracellular matrix protein 2)
- IPO8 (importin 8)
- POLR1A (RNA polymerase I subunit A)
- TGFBR1 (transforming growth factor beta receptor 1)
- TGFBR2 (transforming growth factor beta receptor 2)
